Gene set: trna aminoacylation for protein translation
Species: Homo sapiens
Database: Harmonizome dataset GO Biological Process Annotations
Description: The synthesis of aminoacyl tRNA by the formation of an ester bond between the 3'-hydroxyl group of the most 3' adenosine of the tRNA, to be used in ribosome-mediated polypeptide synthesis. (Gene Ontology, GO_0006418)
Link: http://amigo.geneontology.org/amigo/term/GO:0006418
Set type: biological process
Association: gene-biological process associations from curated gene annotations
Measurement: association by literature curation

Genes (45):
- EARS2 (glutamyl-tRNA synthetase 2, mitochondrial)
- PPA2 (inorganic pyrophosphatase 2)
- YARS2 (tyrosyl-tRNA synthetase 2)
- CARS2 (cysteinyl-tRNA synthetase 2, mitochondrial)
- FARSA (phenylalanyl-tRNA synthetase subunit alpha)
- IARS1 (isoleucyl-tRNA synthetase 1)
- FDXACB1 (ferredoxin-fold anticodon binding domain containing 1)
- GARS1 (glycyl-tRNA synthetase 1)
- DARS2 (aspartyl-tRNA synthetase 2, mitochondrial)
- FARS2 (phenylalanyl-tRNA synthetase 2, mitochondrial)
- PARS2 (prolyl-tRNA synthetase 2, mitochondrial)
- NARS1 (asparaginyl-tRNA synthetase 1)
- VARS2 (valyl-tRNA synthetase 2, mitochondrial)
- SARS1 (seryl-tRNA synthetase 1)
- LARS1 (leucyl-tRNA synthetase 1)
- QARS
- AIMP1 (aminoacyl tRNA synthetase complex interacting multifunctional protein 1)
- IARS2 (isoleucyl-tRNA synthetase 2, mitochondrial)
- RARS1 (arginyl-tRNA synthetase 1)
- SARS2 (seryl-tRNA synthetase 2, mitochondrial)
- HARS1 (histidyl-tRNA synthetase 1)
- NARS2 (asparaginyl-tRNA synthetase 2, mitochondrial)
- TARS3 (threonyl-tRNA synthetase 3)
- MARS2 (methionyl-tRNA synthetase 2, mitochondrial)
- EPRS1 (glutamyl-prolyl-tRNA synthetase 1)
- AARS2 (alanyl-tRNA synthetase 2, mitochondrial)
- HARS2 (histidyl-tRNA synthetase 2, mitochondrial)
- EEF1E1 (eukaryotic translation elongation factor 1 epsilon 1)
- PPA1 (inorganic pyrophosphatase 1)
- CARS1 (cysteinyl-tRNA synthetase 1)
- LARS2 (leucyl-tRNA synthetase 2, mitochondrial)
- AARS1 (alanyl-tRNA synthetase 1)
- TARS2 (threonyl-tRNA synthetase 2, mitochondrial)
- KARS1 (lysyl-tRNA synthetase 1)
- RARS2 (arginyl-tRNA synthetase 2, mitochondrial)
- FARSB (phenylalanyl-tRNA synthetase subunit beta)
- MARS1 (methionyl-tRNA synthetase 1)
- DALRD3 (DALR anticodon binding domain containing 3)
- WARS2 (tryptophanyl tRNA synthetase 2, mitochondrial)
- DARS1 (aspartyl-tRNA synthetase 1)
- VARS1 (valyl-tRNA synthetase 1)
- YARS1 (tyrosyl-tRNA synthetase 1)
- WARS1 (tryptophanyl-tRNA synthetase 1)
- AIMP2 (aminoacyl tRNA synthetase complex interacting multifunctional protein 2)
- TARS1 (threonyl-tRNA synthetase 1)
